# abdominal sternite

Organism: Drosophila melanogaster
Source: FlyBase phenotype annotations (phenotypic class, or the anatomical structure affected)

The ventral plate (sclerite) of an adult abdominal segment.

Genes whose perturbation gives this phenotype (24):
- lgs (legless): lgs<2-8> PMID:28296634; lgs<1-5> PMID:28296634
- Egfr (Epidermal growth factor receptor): Egfr<top-CA> PMID:10409497; Egfr<f7> PMID:10409497
- pk (prickle): pk<sple-1>
- Dic61B (Dynein intermediate chain at 61B): Dic61B<f07138> (ventral) PMID:22145020
- hh (hedgehog): hh<ts2> (heat sensitive) PMID:9367426; hh<hs.PI> (heat sensitive) PMID:9367426
- patch (patched of Bridges): patch<1>
- abd-A (abdominal A): abd-A<Uab-R1> (ectopic) PMID:12397101; abd-A<Uab-HH1> (ectopic) PMID:12397101
- ix (intersex): ix<1> PMID:7789766; ix<2> PMID:7789766; ix<3> PMID:7789766
- wg (wingless): wg<Sp-rv1> PMID:9187086; wg<hs.PN> PMID:8608866; wg<S84> PMID:9187086; 1 more
- rss (reduced scutellars and sternitals): rss<1>
- bi (bifid): bi<omb-282> PMID:9367427
- CTCF (CTCF): CTCF<EY15833> PMID:26715665; CTCF<GE24185> PMID:26715665; CTCF<C1> (adult stage) PMID:34311130; 2 more
- dpp (decapentaplegic): dpp<αTub84B.PZ> (somatic clone) PMID:10409497
- Axn (Axin): Axn<L447Q.αTub84B.Tag:FLAG> PMID:19850033
- pan (pangolin): pan<ER1> PMID:9039917; pan<ER1> PMID:18202290
- Debcl (Death executioner Bcl-2): Debcl<KO-unspecified> PMID:19088092
- Abd-B (Abdominal B): Abd-B<Fab8-305> PMID:18987027; Abd-B<M5> (ectopic, somatic clone) PMID:16319117
- sc (scute): sc<19>
- Rab23 (Rab23): Rab23<51> PMID:20124028
- MED31 (Mediator complex subunit 31): MED31<1> (maternal effect) PMID:18083158
- sts (streaked sterni): sts<1>
- trx (trithorax): trx<JY21> PMID:10224264; trx<Z16> PMID:10224264
- mod(mdg4) (modifier of mdg4): mod(mdg4)<GS23019> PMID:26715665
- esg (escargot): esg<unspecified> PMID:2123463

Further genes annotated to more specific terms (37):
- aos (argos)
- arm (armadillo)
- br (broad)
- cos (costa)
- Dll (Distal-less)
- Dsp1 (Dorsal switch protein 1)
- dsx (doublesex)
- Eb1 (Eb1)
- en (engrailed)
- exd (extradenticle)
- frtz (fritz)
- fy (fuzzy)
- gpp (grappa)
- Hel89B (Helicase 89B)
- her (hermaphrodite)
- Ibf2 (Insulator binding factor 2)
- in (inturned)
- JIL-1 (JIL-1 kinase)
- ken (ken and barbie)
- meru (meru)
- Met (Methoprene-tolerant)
- mwh (multiple wing hairs)
- oc (ocelliless)
- ph-d (polyhomeotic distal)
- pil3 (pilosus on chromosome 3)
- pilX (pilosus on X chromosome)
- Pka-C1 (Protein kinase, cAMP-dependent, catalytic subunit 1)
- Prosbeta6 (Proteasome beta6 subunit)
- ptc (patched)
- RYBP (Ring and YY1 Binding Protein)
- sim (single-minded)
- sm (smooth)
- smo (smoothened)
- sx (sexcombless)
- Sxl (Sex lethal)
- tant (tantalus)
- vir (virilizer)

Identifier: FBbt:00004477
Parent terms: is a sclerite; is a dorsal ectoderm derivative; part of adult abdominal segment; part of adult external abdomen
Child terms with annotated genes: abdominal sternite bristle (18); abdominal sternite 2 (6); abdominal sternite 3 (5); abdominal sternite 4 (5); abdominal sternite 5 (8); abdominal sternite 6 (15); abdominal sternite 7 (3); hypogynium (17); hypoproct (4); hypandrium (6)
